# protein kinase binding (GO:0019901)

Organism: Danio rerio
Source: FishEnrichr library GO Molecular Function 2018
Set type: genes annotated to a Gene Ontology molecular function

Genes (177):
alk, atg13, camk2n1a, camk2n2b, cav1, cavin2b, ccna1, ccna2, ccnb1, ccnb2, ccnb3, ccnd1, ccnd2a, ccnd2b, ccnd3, ccne1, ccne2, ccnf, ccng1, ccng2, ccni, ccni2, ccnj, ccnjl, ccno,
cdc42, cdc42l, cdc42l2, cdkn1ba, cdkn1bb, cdkn1ca, cdkn1cb, cks1b, cks2, csf1ra, csf1rb, dact1, dact2, dact3a, dbf4, dbf4b, ddr1, ddr2a, ddr2b, ddr2l, dlg1a, dlg1b, egfra, ek1, epha2a,
epha2b, epha3, epha4a, epha4b, epha4l, epha6, epha7, epha8, ephb1, ephb2a, ephb2b, ephb3, ephb3a, ephb4a, ephb4b, ephb6, erbb2, erbb3a, erbb3b, erbb4a, erbb4b, fbxo7, fgfr1a, fgfr1b, fgfr2,
fgfr3, fgfr4, flt1, flt3, flt4, gys1, gys2, igf1ra, igf1rb, insra, insrb, kdr, kdrl, kita, kitb, lmtk2, LOC100329589, ltk, mapk8ip3, mertka, met, msh2, mst1ra, mst1rb, musk,
nisch, ntrk1, ntrk2a, ntrk2b, ntrk3a, ntrk3b, pard6a, pard6b, pard6ga, pard6gb, pdgfra, pebp1, pick1, pkp2, prkab1a, prkab1b, prkrip1, rac3a, rac3b, rack1, rb1cc1, ret, rhoaa, rhoab, rhoac,
rhobtb1, rhobtb2a, rhobtb2b, rhoca, rhocb, rhof, rhoga, rhogb, rhogc, rhogd, rhoh, rhoj, rhoq, rhoua, rhoub, rhov, rnd1a, rnd1b, rnd2, rnd3a, rnd3b, ror1, ror2, ros1, ryk,
sash1a, sash1b, shc1, shc2, shc3, si:ch211-132b12, si:ch211-133l11, si:ch211-13f8, si:ch211-152f23, si:ch211-168f7, si:ch211-215c18, si:ch73-40a2, si:dkey-121a11, si:dkey-17m8, si:dkey-263f15, si:dkey-6b12, si:dkeyp-69c1, spag9a, sqstm1, stk11ip, tek, thy1, tie1, trib1, trib2,
trib3, tyro3
